Subacute Sclerosing Panencephalitis
Homo sapiens, Harmonizome dataset DisGeNET Gene-Disease Associations

A viral infectious disease that results_in infection located_in brain, has_material_basis_in Measles virus which is immune resistant (which can be a result of a mutation of the virus itself). (Human Disease Ontology, DOID_8970)

Link: https://www.disgenet.org/browser/0/1/0/C0038522
Set type: disease
Association: gene-disease associations curated from genetic association studies
Measurement: genetic association by data aggregation from genome-wide association and other genetic association studies

Genes (47):
- PGM3 (phosphoglucomutase 3)
- GCG (glucagon)
- IL2 (interleukin 2)
- LBR (lamin B receptor)
- GZMB (granzyme B)
- SNCA (synuclein alpha)
- IRF1 (interferon regulatory factor 1)
- RPL17-C18orf32 (RPL17-C18orf32 readthrough)
- IL18 (interleukin 18)
- TLR4 (toll like receptor 4)
- IL17A (interleukin 17A)
- TLR3 (toll like receptor 3)
- TNF (tumor necrosis factor)
- IL4 (interleukin 4)
- IL12B (interleukin 12B)
- IFNL1 (interferon lambda 1)
- IL22 (interleukin 22)
- NECTIN4 (nectin cell adhesion molecule 4)
- TIMP1 (TIMP metallopeptidase inhibitor 1)
- IL12RB1 (interleukin 12 receptor subunit beta 1)
- RPL17 (ribosomal protein L17)
- IL23A (interleukin 23 subunit alpha)
- EDNRA (endothelin receptor type A)
- PYCR1 (pyrroline-5-carboxylate reductase 1)
- MYBPH (myosin binding protein H)
- EDN1 (endothelin 1)
- IL17F (interleukin 17F)
- CD38 (CD38 molecule)
- IL6 (interleukin 6)
- SCN1A (sodium voltage-gated channel alpha subunit 1)
- GNLY (granulysin)
- MMP9 (matrix metallopeptidase 9)
- SPATA2 (spermatogenesis associated 2)
- IFNG (interferon gamma)
- AGTR1 (angiotensin II receptor type 1)
- ACE (angiotensin I converting enzyme)
- IFNA2 (interferon alpha 2)
- IL10 (interleukin 10)
- IFNL3 (interferon lambda 3)
- GLO1 (glyoxalase I)
- MYOM2 (myomesin 2)
- HLA-A (major histocompatibility complex, class I, A)
- IFNB1 (interferon beta 1)
- CD46 (CD46 molecule)
- MX1 (MX dynamin like GTPase 1)
- SDC1 (syndecan 1)
- PDCD1 (programmed cell death 1)
